Regulon: AT2G28810 binding targets (part 2 of 3)
Species: Arabidopsis thaliana
Database: Plant Cistrome DAP-seq (O'Malley et al. 2016)
Family: C2C2dof
Product: Dof-type zinc finger DNA-binding family protein
GEO sample: GSM1925171
Assay: DAP-seq on native, methylated leaf genomic DNA
Peaks: 24032
Target rule: peak summit from 1,000 bp upstream to 200 bp downstream of the gene start

Genes with a peak near their start, continued:
AT3G05545, AT3G05570, AT3G05600, AT3G05602, AT3G05725, AT3G05858, AT3G05905, AT3G05936, AT3G05937, AT3G05940, AT3G05975, AT3G06019, AT3G06090, AT3G06125, AT3G06142, AT3G06145, AT3G06150, AT3G06160, AT3G06200, AT3G06330, AT3G06340, AT3G06410, AT3G06435, AT3G06455, AT3G06590,
AT3G06620, AT3G06660, AT3G06760, AT3G06770, AT3G06778, AT3G06840, AT3G06890, AT3G07090, AT3G07110, AT3G07115, AT3G07120, AT3G07210, AT3G07270, AT3G07290, AT3G07310, AT3G07320, AT3G07450, AT3G07500, AT3G07510, AT3G07540, AT3G07568, AT3G07620, AT3G07690, AT3G07710, AT3G07720,
AT3G07760, AT3G07790, AT3G07810, AT3G07870, AT3G07890, AT3G07930, AT3G08030, AT3G08610, AT3G08620, AT3G08650, AT3G08660, AT3G08762, AT3G09010, AT3G09040, AT3G09050, AT3G09160, AT3G09162, AT3G09340, AT3G09360, AT3G09380, AT3G09440, AT3G09505, AT3G09570, AT3G09630, AT3G09750,
AT3G09800, AT3G09970, AT3G09980, AT3G10015, AT3G10040, AT3G10120, AT3G10130, AT3G10180, AT3G10185, AT3G10190, AT3G10330, AT3G10526, AT3G10580, AT3G10585, AT3G10610, AT3G10680, AT3G10760, AT3G10880, AT3G10915, AT3G10930, AT3G10986, AT3G11210, AT3G11230, AT3G11385, AT3G11390,
AT3G11402, AT3G11405, AT3G11420, AT3G11490, AT3G11560, AT3G11600, AT3G11740, AT3G11760, AT3G11773, AT3G11850, AT3G11860, AT3G11880, AT3G11930, AT3G12040, AT3G12050, AT3G12180, AT3G12210, AT3G12345, AT3G12350, AT3G12430, AT3G12470, AT3G12730, AT3G12760, AT3G12835, AT3G12840,
AT3G12915, AT3G12950, AT3G13000, AT3G13010, AT3G13020, AT3G13061, AT3G13062, AT3G13180, AT3G13190, AT3G13277, AT3G13310, AT3G13433, AT3G13480, AT3G13500, AT3G13510, AT3G13560, AT3G13594, AT3G13630, AT3G13650, AT3G13660, AT3G13662, AT3G13680, AT3G13700, AT3G13740, AT3G13770,
AT3G13800, AT3G13820, AT3G13880, AT3G13898, AT3G13910, AT3G13930, AT3G13950, AT3G13980, AT3G13990, AT3G14075, AT3G14100, AT3G14160, AT3G14170, AT3G14172, AT3G14185, AT3G14190, AT3G14205, AT3G14260, AT3G14360, AT3G14410, AT3G14430, AT3G14431, AT3G14595, AT3G14730, AT3G14780,
AT3G14840, AT3G14860, AT3G14880, AT3G15260, AT3G15300, AT3G15350, AT3G15351, AT3G15356, AT3G15357, AT3G15380, AT3G15395, AT3G15410, AT3G15420, AT3G15430, AT3G15530, AT3G15578, AT3G15610, AT3G15650, AT3G15690, AT3G15740, AT3G15750, AT3G15800, AT3G15810, AT3G15870, AT3G15890,
AT3G15970, AT3G15980, AT3G16010, AT3G16020, AT3G16070, AT3G16160, AT3G16180, AT3G16210, AT3G16220, AT3G16230, AT3G16280, AT3G16330, AT3G16350, AT3G16530, AT3G16560, AT3G16565, AT3G16580, AT3G16660, AT3G16750, AT3G16760, AT3G16800, AT3G16820, AT3G16880, AT3G16940, AT3G16960,
AT3G16970, AT3G17080, AT3G17120, AT3G17155, AT3G17190, AT3G17261, AT3G17265, AT3G17270, AT3G17340, AT3G17370, AT3G17380, AT3G17400, AT3G17410, AT3G17490, AT3G17500, AT3G17550, AT3G17560, AT3G17580, AT3G17740, AT3G17750, AT3G17800, AT3G17920, AT3G17940, AT3G17950, AT3G18020,
AT3G18050, AT3G18180, AT3G18210, AT3G18215, AT3G18230, AT3G18420, AT3G18450, AT3G18470, AT3G18500, AT3G18580, AT3G18600, AT3G18640, AT3G18773, AT3G18900, AT3G18930, AT3G18940, AT3G18950, AT3G19030, AT3G19035, AT3G19055, AT3G19085, AT3G19100, AT3G19330, AT3G19340, AT3G19370,
AT3G19460, AT3G19500, AT3G19540, AT3G19550, AT3G19790, AT3G19800, AT3G19850, AT3G20010, AT3G20155, AT3G20200, AT3G20260, AT3G20270, AT3G20380, AT3G20430, AT3G20490, AT3G20557, AT3G20620, AT3G20640, AT3G20730, AT3G20760, AT3G20898, AT3G20920, AT3G20930, AT3G20966, AT3G21080,
AT3G21140, AT3G21215, AT3G21330, AT3G21338, AT3G21390, AT3G21410, AT3G21540, AT3G21610, AT3G21620, AT3G21650, AT3G21710, AT3G21940, AT3G21950, AT3G22020, AT3G22022, AT3G22070, AT3G22072, AT3G22080, AT3G22090, AT3G22100, AT3G22104, AT3G22142, AT3G22150, AT3G22260, AT3G22270,
AT3G22436, AT3G22440, AT3G22510, AT3G22520, AT3G22560, AT3G22580, AT3G22600, AT3G22620, AT3G22670, AT3G22720, AT3G22723, AT3G22800, AT3G22810, AT3G22850, AT3G22870, AT3G22940, AT3G22968, AT3G22970, AT3G23160, AT3G23170, AT3G23190, AT3G23200, AT3G23255, AT3G23300, AT3G23310,
AT3G23390, AT3G23420, AT3G23680, AT3G23685, AT3G23930, AT3G23955, AT3G23960, AT3G24110, AT3G24210, AT3G24420, AT3G24518, AT3G24535, AT3G24542, AT3G24610, AT3G24700, AT3G25030, AT3G25090, AT3G25120, AT3G25130, AT3G25150, AT3G25190, AT3G25200, AT3G25210, AT3G25233, AT3G25240,
AT3G25460, AT3G25470, AT3G25580, AT3G25590, AT3G25610, AT3G25640, AT3G25660, AT3G25670, AT3G25700, AT3G25727, AT3G25750, AT3G25790, AT3G25795, AT3G25850, AT3G25970, AT3G26020, AT3G26040, AT3G26350, AT3G26380, AT3G26430, AT3G26440, AT3G26460, AT3G26470, AT3G26510, AT3G26511,
AT3G26560, AT3G26561, AT3G26616, AT3G26747, AT3G26750, AT3G26760, AT3G26820, AT3G26850, AT3G26934, AT3G26935, AT3G26950, AT3G27027, AT3G27040, AT3G27050, AT3G27090, AT3G27140, AT3G27150, AT3G27230, AT3G27290, AT3G27320, AT3G27325, AT3G27330, AT3G27340, AT3G27390, AT3G27400,
AT3G27416, AT3G27420, AT3G27570, AT3G27590, AT3G27700, AT3G27809, AT3G27835, AT3G28140, AT3G28155, AT3G28190, AT3G28243, AT3G28250, AT3G28280, AT3G28310, AT3G28330, AT3G28530, AT3G28540, AT3G28550, AT3G28580, AT3G28600, AT3G28610, AT3G28620, AT3G28680, AT3G28685, AT3G28695,
AT3G28700, AT3G28710, AT3G28715, AT3G28760, AT3G28770, AT3G28820, AT3G28850, AT3G28870, AT3G28925, AT3G28958, AT3G29034, AT3G29036, AT3G29050, AT3G29075, AT3G29080, AT3G29130, AT3G29255, AT3G29305, AT3G29310, AT3G29431, AT3G29633, AT3G29797, AT3G29830, AT3G30220, AT3G30230,
AT3G30235, AT3G30247, AT3G30280, AT3G30345, AT3G30391, AT3G30778, AT3G30820, AT3G32036, AT3G32130, AT3G32160, AT3G32180, AT3G32904, AT3G32940, AT3G32980, AT3G33187, AT3G33528, AT3G33530, AT3G41761, AT3G42130, AT3G42155, AT3G42160, AT3G42660, AT3G42830, AT3G42850, AT3G42940,
AT3G43150, AT3G43220, AT3G43250, AT3G43402, AT3G43430, AT3G43431, AT3G43490, AT3G43610, AT3G43623, AT3G43833, AT3G43900, AT3G43960, AT3G44070, AT3G44090, AT3G44150, AT3G44171, AT3G44220, AT3G44280, AT3G44428, AT3G44430, AT3G44440, AT3G44690, AT3G44760, AT3G44780, AT3G44783,
AT3G44800, AT3G44820, AT3G44830, AT3G44955, AT3G44960, AT3G44970, AT3G45160, AT3G45190, AT3G45200, AT3G45210, AT3G45230, AT3G45248, AT3G45252, AT3G45275, AT3G45285, AT3G45390, AT3G45400, AT3G45420, AT3G45430, AT3G45443, AT3G45460, AT3G45525, AT3G45555, AT3G45630, AT3G45810,
AT3G45830, AT3G45851, AT3G45910, AT3G45990, AT3G46110, AT3G46190, AT3G46240, AT3G46300, AT3G46420, AT3G46570, AT3G46680, AT3G46690, AT3G46700, AT3G46720, AT3G46730, AT3G46800, AT3G46875, AT3G46880, AT3G46910, AT3G46990, AT3G47030, AT3G47050, AT3G47120, AT3G47130, AT3G47150,
AT3G47200, AT3G47210, AT3G47250, AT3G47400, AT3G47560, AT3G47570, AT3G47590, AT3G47800, AT3G47910, AT3G48030, AT3G48060, AT3G48131, AT3G48180, AT3G48185, AT3G48205, AT3G48208, AT3G48230, AT3G48390, AT3G48420, AT3G48440, AT3G48480, AT3G48510, AT3G48550, AT3G48570, AT3G48820,
AT3G48830, AT3G48840, AT3G48980, AT3G49060, AT3G49115, AT3G49142, AT3G49150, AT3G49210, AT3G49307, AT3G49450, AT3G49480, AT3G49540, AT3G49650, AT3G49710, AT3G49800, AT3G49810, AT3G49820, AT3G49930, AT3G49950, AT3G49960, AT3G49990, AT3G50020, AT3G50030, AT3G50040, AT3G50050,
AT3G50120, AT3G50123, AT3G50180, AT3G50200, AT3G50230, AT3G50350, AT3G50380, AT3G50390, AT3G50505, AT3G50650, AT3G50695, AT3G50710, AT3G50764, AT3G50780, AT3G50800, AT3G50808, AT3G50810, AT3G50845, AT3G50860, AT3G50880, AT3G50925, AT3G51057, AT3G51070, AT3G51075, AT3G51130,
AT3G51265, AT3G51290, AT3G51320, AT3G51325, AT3G51330, AT3G51620, AT3G51670, AT3G51710, AT3G51720, AT3G51750, AT3G51870, AT3G51950, AT3G51980, AT3G51990, AT3G52240, AT3G52250, AT3G52260, AT3G52285, AT3G52330, AT3G52360, AT3G52480, AT3G52490, AT3G52510, AT3G52520, AT3G52580,
AT3G52610, AT3G52630, AT3G52740, AT3G52748, AT3G52800, AT3G52870, AT3G52900, AT3G52905, AT3G52920, AT3G52990, AT3G53010, AT3G53065, AT3G53070, AT3G53190, AT3G53235, AT3G53380, AT3G53390, AT3G53560, AT3G53580, AT3G53590, AT3G53690, AT3G53820, AT3G53850, AT3G53930, AT3G53950,
AT3G54080, AT3G54120, AT3G54150, AT3G54160, AT3G54270, AT3G54290, AT3G54390, AT3G54410, AT3G54500, AT3G54510, AT3G54550, AT3G54570, AT3G54625, AT3G54630, AT3G54680, AT3G54740, AT3G54760, AT3G54780, AT3G54830, AT3G54925, AT3G55050, AT3G55080, AT3G55240, AT3G55290, AT3G55430,
AT3G55640, AT3G55677, AT3G55720, AT3G55780, AT3G55930, AT3G55940, AT3G55960, AT3G56130, AT3G56230, AT3G56370, AT3G56408, AT3G56410, AT3G56430, AT3G56480, AT3G56510, AT3G56520, AT3G56540, AT3G56570, AT3G56580, AT3G56590, AT3G56600, AT3G56720, AT3G56760, AT3G56810, AT3G56930,
AT3G57072, AT3G57120, AT3G57160, AT3G57210, AT3G57220, AT3G57250, AT3G57310, AT3G57400, AT3G57450, AT3G57590, AT3G57600, AT3G57640, AT3G57700, AT3G57710, AT3G57720, AT3G57780, AT3G57830, AT3G57930, AT3G57940, AT3G57950, AT3G58020, AT3G58030, AT3G58200, AT3G58210, AT3G58220,
AT3G58290, AT3G58310, AT3G58320, AT3G58380, AT3G58400, AT3G58420, AT3G58440, AT3G58450, AT3G58630, AT3G58660, AT3G58720, AT3G58730, AT3G58760, AT3G58770, AT3G58800, AT3G58877, AT3G58880, AT3G58890, AT3G59020, AT3G59040, AT3G59070, AT3G59150, AT3G59210, AT3G59230, AT3G59290,
AT3G59300, AT3G59320, AT3G59340, AT3G59350, AT3G59370, AT3G59440, AT3G59450, AT3G59460, AT3G59540, AT3G59570, AT3G59580, AT3G59590, AT3G59610, AT3G59620, AT3G59660, AT3G59670, AT3G59680, AT3G59730, AT3G59740, AT3G59750, AT3G59765, AT3G59850, AT3G59950, AT3G60040, AT3G60075,
AT3G60080, AT3G60210, AT3G60245, AT3G60260, AT3G60290, AT3G60310, AT3G60320, AT3G60450, AT3G60510, AT3G60520, AT3G60680, AT3G60700, AT3G60710, AT3G60800, AT3G60810, AT3G61010, AT3G61111, AT3G61310, AT3G61390, AT3G61610, AT3G61660, AT3G61670, AT3G61690, AT3G61700, AT3G61723,
AT3G61790, AT3G61820, AT3G61825, AT3G61900, AT3G61920, AT3G61950, AT3G61960, AT3G61962, AT3G62010, AT3G62040, AT3G62050, AT3G62060, AT3G62070, AT3G62080, AT3G62097, AT3G62270, AT3G62380, AT3G62400, AT3G62422, AT3G62460, AT3G62530, AT3G62630, AT3G62790, AT3G62820, AT3G62870,
AT3G62900, AT3G62930, AT3G62960, AT3G62970, AT3G62988, AT3G62990, AT3G63003, AT3G63006, AT3G63020, AT3G63050, AT3G63070, AT3G63240, AT3G63270, AT3G63340, AT3G63450, AT3G66652, AT4G00130, AT4G00160, AT4G00250, AT4G00270, AT4G00305, AT4G00320, AT4G00560, AT4G00840, AT4G00872,
AT4G00880, AT4G00893, AT4G00895, AT4G00910, AT4G00955, AT4G00960, AT4G01020, AT4G01090, AT4G01130, AT4G01400, AT4G01410, AT4G01455, AT4G01460, AT4G01575, AT4G01580, AT4G01593, AT4G01600, AT4G01671, AT4G01735, AT4G01740, AT4G01860, AT4G01865, AT4G01895, AT4G01960, AT4G01985,
AT4G02005, AT4G02030, AT4G02100, AT4G02110, AT4G02160, AT4G02180, AT4G02200, AT4G02410, AT4G02425, AT4G02480, AT4G02540, AT4G02610, AT4G02620, AT4G02630, AT4G02660, AT4G02690, AT4G02800, AT4G02860, AT4G02940, AT4G02950, AT4G03010, AT4G03020, AT4G03038, AT4G03115, AT4G03120,
AT4G03140, AT4G03230, AT4G03260, AT4G03285, AT4G03360, AT4G03370, AT4G03420, AT4G03440, AT4G03443, AT4G03565, AT4G03566, AT4G03635, AT4G03827, AT4G04180, AT4G04200, AT4G04315, AT4G04320, AT4G04460, AT4G04630, AT4G04650, AT4G04670, AT4G04690, AT4G04730, AT4G04750, AT4G04925,
AT4G04953, AT4G04960, AT4G04972, AT4G05018, AT4G05060, AT4G05170, AT4G05220, AT4G05260, AT4G05370, AT4G05497, AT4G05523, AT4G05620, AT4G05632, AT4G06490, AT4G06536, AT4G06676, AT4G06688, AT4G07524, AT4G07786, AT4G07820, AT4G07825, AT4G07950, AT4G08025, AT4G08039, AT4G08170,
AT4G08176, AT4G08260, AT4G08345, AT4G08395, AT4G08450, AT4G08455, AT4G08460, AT4G08800, AT4G08868, AT4G08869, AT4G08990, AT4G09040, AT4G09070, AT4G09090, AT4G09130, AT4G09150, AT4G09160, AT4G09340, AT4G09360, AT4G09462, AT4G09500, AT4G09640, AT4G09660, AT4G09690, AT4G09880,
AT4G09930, AT4G09940, AT4G09950, AT4G09965, AT4G09970, AT4G10030, AT4G10130, AT4G10140, AT4G10190, AT4G10260, AT4G10265, AT4G10270, AT4G10390, AT4G10480, AT4G10490, AT4G10507, AT4G10613, AT4G10630, AT4G10650, AT4G10680, AT4G10740, AT4G10750, AT4G10890, AT4G10925, AT4G10940,
AT4G11120, AT4G11160, AT4G11170, AT4G11211, AT4G11270, AT4G11320, AT4G11440, AT4G11450, AT4G11560, AT4G11570, AT4G11670, AT4G11680, AT4G11690, AT4G11790, AT4G11800, AT4G11910, AT4G11950, AT4G11970, AT4G12060, AT4G12100, AT4G12115, AT4G12140, AT4G12240, AT4G12334, AT4G12360,
AT4G12405, AT4G12410, AT4G12450, AT4G12580, AT4G12617, AT4G12690, AT4G12731, AT4G12735, AT4G12790, AT4G12820, AT4G12825, AT4G12830, AT4G12840, AT4G12850, AT4G12917, AT4G12950, AT4G13000, AT4G13030, AT4G13170, AT4G13261, AT4G13266, AT4G13450, AT4G13505, AT4G13530, AT4G13580,
AT4G13590, AT4G13600, AT4G13650, AT4G13710, AT4G13720, AT4G13730, AT4G13820, AT4G13918, AT4G13990, AT4G14020, AT4G14060, AT4G14090, AT4G14096, AT4G14160, AT4G14165, AT4G14190, AT4G14200, AT4G14226, AT4G14240, AT4G14250, AT4G14251, AT4G14290, AT4G14300, AT4G14301, AT4G14320,
AT4G14330, AT4G14342, AT4G14370, AT4G14380, AT4G14403, AT4G14420, AT4G14450, AT4G14480, AT4G14548, AT4G14740, AT4G14746, AT4G14820, AT4G14990, AT4G15000, AT4G15056, AT4G15061, AT4G15080, AT4G15140, AT4G15160, AT4G15165, AT4G15242, AT4G15260, AT4G15270, AT4G15420, AT4G15430,
AT4G15640, AT4G15650, AT4G15660, AT4G15670, AT4G15680, AT4G15690, AT4G15700, AT4G15720, AT4G15830, AT4G15840, AT4G15930, AT4G15990, AT4G16000, AT4G16024, AT4G16045, AT4G16050, AT4G16080, AT4G16090, AT4G16100, AT4G16140, AT4G16141, AT4G16360, AT4G16447, AT4G16451, AT4G16460,
AT4G16470, AT4G16475, AT4G16550, AT4G16560, AT4G16580, AT4G16610, AT4G16640, AT4G16650, AT4G16680, AT4G16695, AT4G16720, AT4G16745, AT4G16748, AT4G16750, AT4G16765, AT4G16770, AT4G16807, AT4G16850, AT4G17150, AT4G17180, AT4G17240, AT4G17245, AT4G17250, AT4G17350, AT4G17360,
AT4G17370, AT4G17430, AT4G17440, AT4G17486, AT4G17565, AT4G17620, AT4G17650, AT4G17660, AT4G17720, AT4G17760, AT4G17765, AT4G17810, AT4G17900, AT4G17960, AT4G17990, AT4G17998, AT4G18000, AT4G18030, AT4G18110, AT4G18150, AT4G18180, AT4G18220, AT4G18280, AT4G18340, AT4G18422,
AT4G18425, AT4G18440, AT4G18465, AT4G18500, AT4G18520, AT4G18530, AT4G18596, AT4G18630, AT4G18720, AT4G18815, AT4G18820, AT4G18840, AT4G18850, AT4G18905, AT4G18930, AT4G18950, AT4G18975, AT4G19050, AT4G19060, AT4G19160, AT4G19180, AT4G19191, AT4G19200, AT4G19250, AT4G19360,
AT4G19380, AT4G19400, AT4G19410, AT4G19440, AT4G19460, AT4G19530, AT4G19570, AT4G19590, AT4G19670, AT4G19740, AT4G19760, AT4G19830, AT4G19880, AT4G19890, AT4G19925, AT4G19930, AT4G19940, AT4G19950, AT4G19970, AT4G20040, AT4G20095, AT4G20190, AT4G20300, AT4G20320, AT4G20430,
AT4G20760, AT4G20770, AT4G20790, AT4G20800, AT4G20830, AT4G20930, AT4G20970, AT4G21215, AT4G21240, AT4G21260, AT4G21310, AT4G21366, AT4G21450, AT4G21770, AT4G21780, AT4G21910, AT4G21920, AT4G21950, AT4G21970, AT4G22060, AT4G22110, AT4G22160, AT4G22165, AT4G22170, AT4G22212,
AT4G22214, AT4G22233, AT4G22280, AT4G22350, AT4G22360, AT4G22440, AT4G22513, AT4G22520, AT4G22560, AT4G22730, AT4G22758, AT4G22770, AT4G22900, AT4G22980, AT4G23040, AT4G23050, AT4G23110, AT4G23120, AT4G23350, AT4G23370, AT4G23380, AT4G23390, AT4G23440, AT4G23520, AT4G23530,
AT4G23610, AT4G23620, AT4G23670, AT4G23720, AT4G23730, AT4G23770, AT4G23870, AT4G23895, AT4G23930, AT4G24015, AT4G24025, AT4G24030, AT4G24050, AT4G24060, AT4G24110, AT4G24160, AT4G24170, AT4G24175, AT4G24204, AT4G24231, AT4G24300, AT4G24310, AT4G24420, AT4G24430, AT4G24565,
AT4G24610, AT4G24710, AT4G24805, AT4G24970, AT4G25030, AT4G25150, AT4G25160, AT4G25170, AT4G25433, AT4G25580, AT4G25710, AT4G25719, AT4G25790, AT4G25835, AT4G25870, AT4G25885, AT4G25980, AT4G26020, AT4G26040, AT4G26130, AT4G26390, AT4G26410, AT4G26470, AT4G26483, AT4G26490,
AT4G26540, AT4G26580, AT4G26582, AT4G26660, AT4G26675, AT4G26701, AT4G26710, AT4G26830, AT4G26920, AT4G26950, AT4G27240, AT4G27350, AT4G27415, AT4G27435, AT4G27450, AT4G27560, AT4G27585, AT4G27590, AT4G27595, AT4G27620, AT4G27660, AT4G27740, AT4G27745, AT4G27870, AT4G27885,
AT4G27890, AT4G27980, AT4G28100, AT4G28150, AT4G28290, AT4G28300, AT4G28330, AT4G28380, AT4G28410, AT4G28430, AT4G28650, AT4G28690, AT4G28770, AT4G28775, AT4G28780, AT4G28800, AT4G28811, AT4G28815, AT4G28820, AT4G28830, AT4G28840, AT4G28920, AT4G28930, AT4G28940, AT4G29020,
AT4G29033, AT4G29035, AT4G29050, AT4G29070, AT4G29100, AT4G29103, AT4G29110, AT4G29200, AT4G29450, AT4G29560, AT4G29590, AT4G29600, AT4G29620, AT4G29640, AT4G29650, AT4G29654, AT4G29680, AT4G29735, AT4G29790, AT4G29920, AT4G29950, AT4G29960, AT4G30020, AT4G30040, AT4G30250,
AT4G30330, AT4G30350, AT4G30500, AT4G30620, AT4G30630, AT4G30670, AT4G30770, AT4G30790, AT4G30820, AT4G30940, AT4G31000, AT4G31010, AT4G31030, AT4G31100, AT4G31110, AT4G31240, AT4G31248, AT4G31250, AT4G31265, AT4G31270, AT4G31280, AT4G31290, AT4G31330, AT4G31360, AT4G31408,
AT4G31410, AT4G31450, AT4G31460, AT4G31630, AT4G31640, AT4G31660, AT4G31695, AT4G31740, AT4G31760, AT4G31830, AT4G31895, AT4G31985, AT4G32000, AT4G32020, AT4G32030, AT4G32140, AT4G32272, AT4G32295, AT4G32330, AT4G32350, AT4G32360, AT4G32440, AT4G32480, AT4G32600, AT4G32620,
AT4G32670, AT4G32700, AT4G32780, AT4G32820, AT4G32860, AT4G32924, AT4G32930, AT4G32950, AT4G32960, AT4G32990, AT4G33110, AT4G33130, AT4G33140, AT4G33160, AT4G33170, AT4G33230, AT4G33280, AT4G33290, AT4G33440, AT4G33590, AT4G33700, AT4G33740, AT4G33770, AT4G33830, AT4G33900,
AT4G33905, AT4G33960, AT4G33980, AT4G33985, AT4G34220, AT4G34270, AT4G34272, AT4G34280, AT4G34320, AT4G34480, AT4G34540, AT4G34555, AT4G34560, AT4G34588, AT4G34600, AT4G34630, AT4G34750, AT4G34840, AT4G34975, AT4G35070, AT4G35080, AT4G35270, AT4G35360, AT4G35370, AT4G35380,
AT4G35510, AT4G35540, AT4G35720, AT4G35733, AT4G35810, AT4G35820, AT4G35837, AT4G35850, AT4G35985, AT4G35987, AT4G36032, AT4G36080, AT4G36140, AT4G36270, AT4G36430, AT4G36470, AT4G36520, AT4G36550, AT4G36580, AT4G36590, AT4G36600, AT4G36660, AT4G36750, AT4G36840, AT4G36860,
AT4G36970, AT4G36988, AT4G37022, AT4G37080, AT4G37100, AT4G37110, AT4G37180, AT4G37210, AT4G37220, AT4G37240, AT4G37250, AT4G37280, AT4G37290, AT4G37295, AT4G37380, AT4G37445, AT4G37510, AT4G37520, AT4G37530, AT4G37550, AT4G37660, AT4G37690, AT4G37860, AT4G37880, AT4G37900,
AT4G38050, AT4G38052, AT4G38070, AT4G38215, AT4G38250, AT4G38380, AT4G38480, AT4G38670, AT4G38780, AT4G38781, AT4G38790, AT4G38810, AT4G38825, AT4G38900, AT4G38950, AT4G38980, AT4G39040, AT4G39170, AT4G39190, AT4G39230, AT4G39235, AT4G39240, AT4G39360, AT4G39380, AT4G39470,
AT4G39550, AT4G39600, AT4G39630, AT4G39680, AT4G39700, AT4G39720, AT4G39750, AT4G39753, AT4G39790, AT4G39810, AT4G39840, AT4G39860, AT4G39865, AT4G39870, AT4G39900, AT4G39970, AT4G39985, AT4G40040, AT4G40045, AT4G40080, AT5G01020, AT5G01030, AT5G01050, AT5G01090, AT5G01140,
AT5G01170, AT5G01200, AT5G01250, AT5G01300, AT5G01365, AT5G01380, AT5G01445, AT5G01660, AT5G01700, AT5G01720, AT5G01740, AT5G01800, AT5G01850, AT5G01860, AT5G01880, AT5G01881, AT5G01890, AT5G01910, AT5G01950, AT5G01960, AT5G01980, AT5G02021, AT5G02330, AT5G02430, AT5G02480,
AT5G02550, AT5G02570, AT5G02580, AT5G02670, AT5G02680, AT5G02730, AT5G02760, AT5G02910, AT5G02930, AT5G02940, AT5G02950, AT5G03020, AT5G03130, AT5G03180, AT5G03220, AT5G03230, AT5G03250, AT5G03310, AT5G03330, AT5G03345, AT5G03380, AT5G03390, AT5G03440, AT5G03445, AT5G03460,
AT5G03510, AT5G03560, AT5G03580, AT5G03590, AT5G03640, AT5G03750, AT5G03795, AT5G03820, AT5G03830, AT5G03870, AT5G03905, AT5G03980, AT5G03990, AT5G03995, AT5G04080, AT5G04120, AT5G04160, AT5G04170, AT5G04267, AT5G04310, AT5G04350, AT5G04460, AT5G04500, AT5G04550, AT5G04680,
AT5G04710, AT5G04730, AT5G04750, AT5G04780, AT5G04860, AT5G04885, AT5G04980, AT5G05010, AT5G05020, AT5G05090, AT5G05190, AT5G05220, AT5G05300, AT5G05310, AT5G05330, AT5G05365, AT5G05420, AT5G05530, AT5G05650, AT5G05657, AT5G05790, AT5G05795, AT5G05830, AT5G05840, AT5G05985,
AT5G06020, AT5G06043, AT5G06060, AT5G06120, AT5G06125, AT5G06130, AT5G06330, AT5G06370, AT5G06380, AT5G06470, AT5G06480, AT5G06570, AT5G06610, AT5G06660, AT5G06670, AT5G06685, AT5G06700, AT5G06730, AT5G06810, AT5G07020, AT5G07040, AT5G07152, AT5G07170, AT5G07260, AT5G07310,
AT5G07322, AT5G07330, AT5G07360, AT5G07410, AT5G07580, AT5G07590, AT5G07675, AT5G07710, AT5G07790, AT5G07800, AT5G07810, AT5G07910, AT5G07940, AT5G07980, AT5G08010, AT5G08139, AT5G08180, AT5G08350, AT5G08400, AT5G08480, AT5G08520, AT5G08650, AT5G08660, AT5G08670, AT5G08680,
AT5G08750, AT5G09310, AT5G09340, AT5G09345, AT5G09445, AT5G09460, AT5G09461, AT5G09462, AT5G09463, AT5G09800, AT5G09850, AT5G10020, AT5G10040, AT5G10235, AT5G10278, AT5G10290, AT5G10350, AT5G10460, AT5G10560, AT5G10570, AT5G10580, AT5G10590, AT5G10625, AT5G10650, AT5G10700,
AT5G10750, AT5G10760, AT5G10820, AT5G10830, AT5G10890, AT5G10950, AT5G10970, AT5G10980, AT5G10990, AT5G11020, AT5G11130, AT5G11140, AT5G11240, AT5G11325, AT5G11360, AT5G11370, AT5G11410, AT5G11416, AT5G11460, AT5G11470, AT5G11500, AT5G11660, AT5G11770, AT5G11780, AT5G11850,
AT5G11870, AT5G11960, AT5G11970, AT5G11990, AT5G12150, AT5G12236, AT5G12310, AT5G12320, AT5G12420, AT5G12440, AT5G12460, AT5G12470, AT5G12890, AT5G12900, AT5G12910, AT5G12930, AT5G12950, AT5G12970, AT5G13090, AT5G13100, AT5G13130, AT5G13210, AT5G13310, AT5G13370, AT5G13410,
AT5G13760, AT5G13770, AT5G13845, AT5G13880, AT5G13970, AT5G13980, AT5G14150, AT5G14160, AT5G14210, AT5G14370, AT5G14390, AT5G14480, AT5G14495, AT5G14500, AT5G14710, AT5G14770, AT5G14850, AT5G14860, AT5G14920, AT5G14940, AT5G14970, AT5G15030, AT5G15110, AT5G15254, AT5G15260,
AT5G15265, AT5G15360, AT5G15560, AT5G15640, AT5G15660, AT5G15670, AT5G15725, AT5G15750, AT5G15790, AT5G15815, AT5G15820, AT5G15845, AT5G15870, AT5G15880, AT5G15940, AT5G15948, AT5G15950, AT5G16010, AT5G16030, AT5G16070, AT5G16090, AT5G16285, AT5G16286, AT5G16360, AT5G16450,
AT5G16460, AT5G16470, AT5G16567, AT5G16590, AT5G16610, AT5G16680, AT5G16700, AT5G16720, AT5G16870, AT5G16880, AT5G17070, AT5G17073, AT5G17080, AT5G17140, AT5G17190, AT5G17270, AT5G17410, AT5G17440, AT5G17470, AT5G17570, AT5G17630, AT5G17670, AT5G17730, AT5G17795, AT5G17840,
AT5G17847, AT5G17850, AT5G17960, AT5G17980, AT5G18130, AT5G18160, AT5G18230, AT5G18245, AT5G18260, AT5G18310, AT5G18400, AT5G18403, AT5G18404, AT5G18420, AT5G18460, AT5G18470, AT5G18490, AT5G18500, AT5G18600, AT5G18650, AT5G18661, AT5G18720, AT5G18840, AT5G18900, AT5G18950,
AT5G18980, AT5G18990, AT5G19060, AT5G19120, AT5G19130, AT5G19172, AT5G19175, AT5G19257, AT5G19420, AT5G19430, AT5G19473, AT5G19700, AT5G19710, AT5G19720, AT5G19740, AT5G19830, AT5G19870, AT5G19875, AT5G19900, AT5G19950, AT5G19960, AT5G20045, AT5G20060, AT5G20100, AT5G20120,
AT5G20181, AT5G20220, AT5G20600, AT5G20610, AT5G20700, AT5G20810, AT5G20820, AT5G20840, AT5G20860, AT5G20885, AT5G20940, AT5G20950, AT5G21030, AT5G21090, AT5G21910, AT5G21970, AT5G22090, AT5G22180, AT5G22190, AT5G22210, AT5G22310, AT5G22340, AT5G22430, AT5G22450, AT5G22490,
AT5G22530, AT5G22540, AT5G22550, AT5G22600, AT5G22730, AT5G22780, AT5G22788, AT5G22810, AT5G22850, AT5G22860, AT5G22920, AT5G22930, AT5G22990, AT5G23027, AT5G23100, AT5G23130, AT5G23170, AT5G23240, AT5G23280, AT5G23350, AT5G23360, AT5G23370, AT5G23390, AT5G23400, AT5G23405,
AT5G23430, AT5G23460, AT5G23480, AT5G23680, AT5G23690, AT5G23760, AT5G23830, AT5G23850, AT5G23910, AT5G24000, AT5G24010, AT5G24130, AT5G24165, AT5G24210, AT5G24220, AT5G24230, AT5G24240, AT5G24250, AT5G24318, AT5G24355, AT5G24390, AT5G24430, AT5G24460, AT5G24570, AT5G24600,
AT5G24610, AT5G24620, AT5G24680, AT5G24710, AT5G24735, AT5G24760, AT5G24870, AT5G24880, AT5G24940, AT5G25050, AT5G25170, AT5G25240, AT5G25265, AT5G25280, AT5G25360, AT5G25410, AT5G25470, AT5G25475, AT5G25590, AT5G25770, AT5G25840, AT5G25960, AT5G25970, AT5G26080, AT5G26090,
AT5G26100, AT5G26160, AT5G26190, AT5G26220, AT5G26260, AT5G26280, AT5G26300, AT5G26330, AT5G26620, AT5G26630, AT5G26680, AT5G26710, AT5G26717, AT5G26730, AT5G26740, AT5G26770, AT5G26800, AT5G26830, AT5G26848, AT5G26912, AT5G26990, AT5G27220, AT5G27530, AT5G27820, AT5G27889,
AT5G27890, AT5G28010, AT5G28040, AT5G28052, AT5G28160, AT5G28237, AT5G28262, AT5G28288, AT5G28300, AT5G28400, AT5G28470, AT5G28491, AT5G28620, AT5G28642, AT5G28690, AT5G28823, AT5G28910, AT5G28920, AT5G29054, AT5G29613, AT5G30490, AT5G30495, AT5G32440, AT5G33330, AT5G33370,
AT5G34882, AT5G34930, AT5G35050, AT5G35100, AT5G35110, AT5G35120, AT5G35160, AT5G35180, AT5G35200, AT5G35430, AT5G35470, AT5G35475, AT5G35525, AT5G35526, AT5G35603, AT5G35610, AT5G35735, AT5G35940, AT5G35950, AT5G35960, AT5G35970, AT5G36001, AT5G36190, AT5G36200, AT5G36260,
AT5G36300, AT5G36930, AT5G37130, AT5G37160, AT5G37250, AT5G37310, AT5G37474, AT5G37478, AT5G37530, AT5G37710, AT5G37730, AT5G37740, AT5G37790, AT5G37840, AT5G37860, AT5G37900, AT5G37940, AT5G37960, AT5G38010, AT5G38070, AT5G38080, AT5G38155, AT5G38160, AT5G38170, AT5G38200,
AT5G38210, AT5G38212, AT5G38270, AT5G38310, AT5G38340, AT5G38344, AT5G38360, AT5G38400, AT5G38510, AT5G38520, AT5G38570, AT5G38650, AT5G38690, AT5G38760, AT5G38780, AT5G38790, AT5G38820, AT5G38960, AT5G39090, AT5G39230, AT5G39250, AT5G39380, AT5G39410, AT5G39471, AT5G39480,
AT5G39490, AT5G39580, AT5G39581, AT5G39770, AT5G39785, AT5G39850, AT5G40000, AT5G40150, AT5G40155, AT5G40270, AT5G40348, AT5G40470, AT5G40540, AT5G40545, AT5G40640, AT5G40700, AT5G40710, AT5G40720, AT5G40830, AT5G40855, AT5G40860, AT5G40960, AT5G40970, AT5G40980, AT5G41050,
AT5G41060, AT5G41100, AT5G41110, AT5G41140, AT5G41180, AT5G41250, AT5G41310, AT5G41350, AT5G41380, AT5G41440, AT5G41450, AT5G41470, AT5G41500, AT5G41580, AT5G41605, AT5G41612, AT5G41620, AT5G41685, AT5G41690, AT5G41730, AT5G41740, AT5G41750, AT5G41760, AT5G41761, AT5G41765,
AT5G41770, AT5G41800, AT5G41920, AT5G41960, AT5G41970, AT5G42053, AT5G42146, AT5G42200, AT5G42203, AT5G42232, AT5G42250, AT5G42280, AT5G42350, AT5G42360, AT5G42370, AT5G42405, AT5G42420, AT5G42430, AT5G42570, AT5G42660, AT5G42720, AT5G42860, AT5G42895, AT5G42930, AT5G42950,
AT5G43000, AT5G43180, AT5G43200, AT5G43210, AT5G43230, AT5G43390, AT5G43490, AT5G43535, AT5G43540, AT5G43680, AT5G43745, AT5G43755, AT5G43790, AT5G43910, AT5G43960, AT5G44040, AT5G44050, AT5G44060, AT5G44080, AT5G44090, AT5G44150, AT5G44286, AT5G44306, AT5G44350, AT5G44565,
AT5G44568, AT5G44569, AT5G44578, AT5G44582, AT5G44705, AT5G44720, AT5G44770, AT5G44910, AT5G44940, AT5G45000, AT5G45120, AT5G45180, AT5G45190, AT5G45200, AT5G45280, AT5G45310, AT5G45320, AT5G45480, AT5G45540, AT5G45580, AT5G45590, AT5G45620, AT5G45690, AT5G45700, AT5G45720
